Organism: Arabidopsis thaliana
Source: Gene Ontology annotations
Aspect: biological process
Evidence codes: IEA electronic annotation; IMP mutant phenotype

Genes annotated directly (3):
- AT1G57770 (FAD/NAD(P)-binding oxidoreductase family protein): involved in, IEA
- CRTISO: involved in, IEA
- EFS (histone-lysine N-methyltransferase): acts upstream of or within, IMP PMID:19174535

Further genes annotated to more specific terms (31):
AT1G28100, AT3G24200, XK-2, CYP711A1, LYC, ISPF, ABA4, VTE1, ZDS, CCD7, HST, AT2G21860, RIF10, NPQ1, ABA1, CYP97A3, CCD8, BETA-OHASE 2, PDS3, PDS1, ACLA-1, PSY, BETA-OHASE 1, ANTR2, LUT1,
TED4, IM, NCED4, CYP97B3, LUT2, CCD1

GO term: carotenoid metabolic process
The chemical reactions and pathways involving carotenoids, tetraterpenoid compounds in which two units of 4 isoprenoid residues joined head-to-tail are themselves joined tail-to-tail.
Identifier: GO:0016116
Synonyms: carotenoid metabolism
Parent terms: is a terpenoid metabolic process
Child terms with annotated genes: carotenoid biosynthetic process (24); carotenoid catabolic process (4); xanthophyll metabolic process (17); beta-carotene metabolic process (1)
